Organism: Mus musculus
Source: singleCellBase
Tissue: Spleen

Markers, PMID 31801070 (3):
- Cxcr6 (C-X-C motif chemokine receptor 6)
- Ifng (interferon gamma)
- Tbx21 (T-box 21)

Cell type: Til, Spleen
Subtypes: Tl-2
Papers: Single-Cell Profiling Defines Transcriptomic Signatures Specific to Tumor-Reactive versus Virus-Responsive CD4+ T Cells
